Set: serotonin metabolic process
Species: Homo sapiens
Database: Harmonizome dataset GO Biological Process Annotations
Description: The chemical reactions and pathways involving serotonin (5-hydroxytryptamine), a monoamine neurotransmitter occurring in the peripheral and central nervous systems, also having hormonal properties. (Gene Ontology, GO_0042428)
Link: http://amigo.geneontology.org/amigo/term/GO:0042428
Set type: biological process
Association: gene-biological process associations from curated gene annotations
Measurement: association by literature curation

Genes (11):
ATP2B2, ATP7A, BTBD9, DDC, GRIN2A, HTR1A, PDE1B, RNF180, SPR, TPH1, TPH2
